# ZNF169 (zinc finger protein 169)

Organism: Homo sapiens
Source: ChIP-Atlas target genes
Method: ChIP-seq peaks within 1 kb of the transcription start site, averaged over public experiments; at most 1,000 genes are listed

Genes ranked by mean peak score (197):
PLEKHG3, STX6, STAT6, FAM168A, WASF2, CASC3, OPTN, CCDC3, RABGAP1L, CYP4F11, SPACA6, BCL9, ITSN1, CRYZL1, SEZ6L2, ASPHD1, ORC4, MBD5, CDKL5, TEX19, GPR137, RIMBP2, TYR, PLA2G7, ZNF790,
ATP4A, ZNF233, POLR2J3, SNRPD2, QPCTL, TXLNB, KSR2, TRAPPC9, ZNF773, OBSL1, INHA, SOX8, LMF1, CORO1C, ITGB3BP, EFCAB7, ZNF829, ZNF568, ZNF529, PRRT4, GAP43, NTNG2, ARHGEF6, CABIN1, ZNF383,
GBA1, RSPH4A, CIC, TGFB3, ZNF260, PTPRU, ZNF565, ZNF146, ZNF571, ZNF540, ZNF527, ZNF850, ZNF471, SMAP2, PAXBP1, ZNF71, SPRING1, RNFT2, SYT14, RASD2, COL6A1, LYPD5, HEXIM1, ZNF566, ZNF420,
ATXN7L2, ZFP30, ECE1, COQ8B, ARFGEF2, CA11, AJUBA, ASGR2, ERRFI1, ARSA, LBX1, TCF4, ZNF462, TCF3, CD300A, BRWD1, RNF220, TMEM98, GPR85, SPDYE14, SPDYE10, PRDM6, ARHGAP24, GLS, NRSN2,
NDUFS7, EPB41L1, CXCL2, CATSPERG, ZNF793, NFYC, MDGA1, GMNN, PCSK1N, IPO13, PAFAH2, LSR, PRKAR1A, ZNF573, CHRNA7, TMCC2, PHF21A, FAM117A, NUF2, ZNF583, TMEM248, FBXW4, TTC36, TMEM25, HOXB13,
CHUK, ZNF345, KIAA0319, CCDC59, SMG7, ERAP1, ZNF382, RELT, ADAR, SCN1B, PPP2R2B, SLC35E2B, CSRNP2, CEP192, ARHGAP28, THOC3, UBE2QL1, NOD2, FRA10AC1, SETD7, KLHL32, CDC14A, WDR36, LRRC59, SLC6A6,
LPAR6, KISS1, ZSCAN22, MTMR12, MUC1, TIMM17A, HES4, FOXK1, CNTROB, ACTN2, DPF1, HEXA, GAGE2C, GAGE2B, GAGE2A, RPLP1, SMG8, LRP6, CADM4, BAG6, ZNF567, PEX3, ADAT2, DDX41, SKAP2,
STX16, PLPPR2, CCDC97, NME1-NME2, NME1, KATNB1, ODAD2, SPRED1, KMT2B, GOLIM4, CASP7, HAGH, FAHD1, DEDD, TMEM114, TMEM177, RBSN, C2CD2, ZNHIT6, SBDS, IDS, DPP8
